Pathway: BIOCARTA_PROTEASOME_PATHWAY
Species: Homo sapiens
Database: MSigDB C2, Enrichment Map gene sets

Genes (10):
- PSMA7 (proteasome 20S subunit alpha 7)
- PSMB6 (proteasome 20S subunit beta 6)
- PSMB3 (proteasome 20S subunit beta 3)
- RPN2 (ribophorin II)
- PSMA2 (proteasome 20S subunit alpha 2)
- UBE2A (ubiquitin conjugating enzyme E2 A)
- PSMA4 (proteasome 20S subunit alpha 4)
- RPN1 (ribophorin I)
- UBE3A (ubiquitin protein ligase E3A)
- PSMB2 (proteasome 20S subunit beta 2)
